Relations of Homo sapiens SLC23A3 in MSigDB transcription factor motif sets, through Pathway Commons

SLC23A3 has its expression controlled by FOXF2; HNF4A; LEF1; NR2F2; PITX2; PPARA; ZEB1; ZNF384.